Compound: PD227812
Species: Homo sapiens
Database: Probes & Drugs

Targets (4):
- FTL (ferritin light chain): biochemical pActivity 4.5
- MAPT (microtubule associated protein tau): biochemical pActivity 5.1
- TGR: biochemical pActivity 4.8
- TP53 (tumor protein p53): biochemical pActivity 6.7
